Organism: Arabidopsis thaliana
Source: Gene Ontology annotations
Aspect: biological process
Evidence codes: IMP mutant phenotype

Genes annotated directly (1):
- ABCG26 (ABC-2 type transporter family protein): involved in, IMP PMID:25415974

Further genes annotated to more specific terms (4):
- AT4G00040 (Chalcone and stilbene synthase family protein)
- LAP5 (Chalcone and stilbene synthase family protein)
- LAP6 (Chalcone and stilbene synthase family protein)
- TT4 (Chalcone and stilbene synthase family protein)

GO term: polyketide metabolic process
The chemical reactions and pathways involving polyketides, any of a diverse group of natural products synthesized via linear poly-beta-ketones, which are themselves formed by repetitive head-to-tail addition of acetyl (or substituted acetyl) units indirectly derived from acetate (or a substituted acetate) by a mechanism similar to that for fatty acid biosynthesis but without the intermediate reductive steps.
Identifier: GO:0030638
Synonyms: polyketide metabolism
Parent terms: is a secondary metabolic process
Child terms with annotated genes: polyketide biosynthetic process (4)
